Organism: Homo sapiens
Source: Harmonizome dataset GeneRIF Biological Term Annotations
Set type: biological term
Association: gene-biological term associations from literature-supported statements describing functions of genes
Measurement: association by literature curation

Genes (251):
CSK, CFTR, DAG1, SLC39A8, FOLR1, ITGB6, PHB1, CNR1, ADK, FOXI1, SRC, CXCL16, AR, CXCL11, TFRC, FCRL4, CCR6, JAK2, TMPRSS11B, APRT, CD55, BPIFA1, HFE, SLC2A1, PROM2,
ADA, MDK, PPBP, PARD6B, TRPV4, NOTCH1, BEST2, SLC16A1, SLC19A2, BMP2, LYPD5, ATP12A, MUC1, HES1, CCN2, JAG1, TUBGCP6, RASSF1, PLK1, PROM1, PDPK1, GLI1, CTNNBIP1, SLC23A1, CD34,
IL9, NOG, MMP2, CCL21, PKP4, PANX1, LLGL1, CCL24, KIF16B, ABCG2, ERBIN, RNASE7, TERT, GJB2, LCE3D, IFI16, ESR1, LGALS9, TMEM67, MCM2, PTPN11, ITGAV, PIK3CG, LEAP2, TRPV6,
SCNN1A, LAMB3, RB1, CASR, CXCL13, DEFA6, BPI, EVA1C, GJA1, LAMC2, NHERF1, DEFB103B, POF1B, TLR2, HOXB6, WAPL, KPRP, HAMP, FOS, CD44, IL6, NEDD4L, MUC4, PRSS8, ERBB2,
MIR146A, PRKAA1, ENTPD3, GLS, PTGS2, ROR2, BEST1, ST13, MYC, MUC5AC, CAV1, SLC26A9, AQP1, HIF1A, MUC20, NFE2L2, KCNQ1, HYOU1, PRKCZ, IL22, PRSS27, NKX3-1, TGFB1, SLC29A2, H2AX,
FCGRT, TCF7L2, SLC12A2, NID1, SPINT1, NID2, CDH1, CDK4, SLC28A2, KRT80, B2M, PRKCI, MIR203A, HES5, CDH8, FOXO3, DUOX2, GJC1, SSUH2, LY96, BIRC5, PKD1, ELAVL1, HAVCR1, NEU1,
TYMP, CXCL12, CLDN12, SLC31A1, MKI67, SFN, MTOR, PAX8, AKT1, DEFB109A, ACE2, JUN, NUP88, ANKRD30A, MMP12, CLU, SLC29A1, ENTPD1, IL1B, HCRTR2, ST14, HOXA13, TGM2, PRNP, EDN1,
SELENBP1, PRG4, S100A7, NME1, CDX2, NPY2R, KRT14, MAPK14, CXCL8, SLC15A2, LCN2, CLCA2, RUNX2, SELE, SHH, FXYD5, CLIC1, RAB8A, KLF5, IL1A, REST, HGF, TLR4, MKS1, HOXB7,
EGFR, S100A10, CCL5, PTPRJ, P2RY6, SP7, PRKACA, SMAD7, SGK1, WNK4, CLDN2, TNF, SEC63, CCL11, YAP1, IL10RA, DEFA5, SPRED2, AQP4, WWP2, IGF2BP3, KCNN4, IL18, TP63, AKR1B10,
F10, ACTG2, ESR2, CTNNB1, MTNR1A, PRKCD, CDC42, CRYAA, HPGD, STOM, DUOX1, ANXA2, KRT5, CYP4F2, HOXB5, CDKN2A, CADM4, HSPB1, CCR10, CLCA1, SLC28A3, NUMB, ARRB1, MYO1B, SERPINB5,
APC

Gene list: epithelia
